Organism: Sus scrofa
Source: Gene Ontology annotations
Aspect: biological process
Evidence codes: IEA electronic annotation

Genes annotated directly (1):
- ALPK2 (alpha kinase 2): involved in, IEA

GO term: negative regulation of Wnt signaling pathway involved in heart development
Any process that decreases the rate, frequency, or extent of the series of molecular signals initiated by binding of Wnt protein to a frizzled family receptor on the surface of the target cell, resulting a change in cell state that contributes to the progression of the heart over time.
Identifier: GO:0003308
Synonyms: negative regulation of Wnt receptor signaling pathway involved in heart development; negative regulation of Wnt receptor signalling pathway involved in heart development; negative regulation of Wnt-activated signaling pathway involved in heart development
Parent terms: is a negative regulation of Wnt signaling pathway; is a negative regulation of developmental process; is a negative regulation of multicellular organismal process
Regulates: negatively regulates Wnt signaling pathway involved in heart development
